BI-69A11
Homo sapiens, Probes & Drugs

Targets (5):
- AKT2 (AKT serine/threonine kinase 2): biochemical pActivity 5.79
- AKT3 (AKT serine/threonine kinase 3): biochemical pActivity 5.79
- IKBKB (inhibitor of nuclear factor kappa B kinase subunit beta): biochemical pActivity 5.79
- AKT1 (AKT serine/threonine kinase 1): biochemical pActivity 5.41
- CHUK (component of inhibitor of nuclear factor kappa B kinase complex): biochemical pActivity 5.79
